GO term: endoribonuclease activity, cleaving miRNA-paired mRNA
Species: Canis lupus familiaris
Database: Gene Ontology annotations
Description: Catalysis of the endonucleolytic cleavage of the mRNA in a double-stranded RNA molecule formed by the base pairing of an mRNA with an miRNA.
Identifier: GO:0090624
Parent terms: is a RNA endonuclease activity producing 5'-phosphomonoesters, hydrolytic mechanism
Aspect: molecular function
Evidence codes: IEA electronic annotation

Genes annotated directly (1):
- AGO2 (argonaute RISC catalytic component 2): enables, IEA
